microRNA set: male gamete generation
Species: Homo sapiens
Database: miEAA, miRPathDB GO Biological process mature

microRNAs (7):
- hsa-let-7a-2-3p
- hsa-let-7g-3p
- hsa-miR-126-3p
- hsa-miR-133b
- hsa-miR-205-5p
- hsa-miR-214-3p
- hsa-miR-548m
